Organism: Homo sapiens
Source: DSigDB
Evidence: PubChem bioassay activity

Targets (7):
- CTDSP1 (CTD small phosphatase 1)
- ERAP1 (endoplasmic reticulum aminopeptidase 1)
- SLC12A5 (solute carrier family 12 member 5)
- APOBEC3A (apolipoprotein B mRNA editing enzyme catalytic subunit 3A): IC50_Mean 1.85 uM
- EHMT2 (euchromatic histone lysine methyltransferase 2): Potency 14.1254 uM
- APOBEC3G (apolipoprotein B mRNA editing enzyme catalytic subunit 3G): IC50 1.66 uM
- POLB (DNA polymerase beta): Potency 50.1187 uM

Compound: Glaucine Methiodide
